'de novo' L-methionine biosynthetic process
Schizosaccharomyces pombe, Gene Ontology annotations

The chemical reactions and pathways resulting in the formation of L-methionine, the L-enantiomer of (2S)-2-amino-4-(methylsulfanyl)butanoic acid, from simpler components such as L-aspartate or L-homoserine. This process occurs in plants, bacteria, archae and fungi.

Identifier: GO:0071266
Synonyms: 'de novo' L-methionine anabolism; 'de novo' L-methionine biosynthesis; 'de novo' L-methionine formation; 'de novo' L-methionine synthesis
Parent terms: is a L-methionine biosynthetic process
Aspect: biological process
Evidence codes: EXP inferred from experiment; IC inferred by curator; IDA direct assay; IEA electronic annotation; IMP mutant phenotype

Genes annotated directly (5):
- hom3 (aspartate kinase): involved in, IEA
- met17 (homocysteine synthase Met17): involved in, EXP PMID:11754480
- met6 (homoserine O-acetyltransferase Met6): involved in, IDA PMID:16216079; IMP PMID:9829945
- SPOM_SPAC1783.01 (methionine synthase reductase): involved in, IC; IEA
- SPOM_SPBC12C2.03C (methionine synthase reductase): involved in, IC; IEA
